Organism: Mus musculus
Source: miEAA, GO Annotations indirect mature

microRNAs (10):
- mmu-miR-425-5p
- mmu-miR-26a-1-3p
- mmu-miR-199a-5p
- mmu-miR-9-5p
- mmu-miR-26a-5p
- mmu-miR-297a-5p
- mmu-miR-122-5p
- mmu-miR-741-3p
- mmu-miR-214-3p
- mmu-miR-146a-5p

microRNA set: positive regulation of G0 to G1 transition (GO:0070318)
